Phenotype: increased chromatin binding during cellular response to hydroxyurea
Species: Schizosaccharomyces pombe
Database: PomBase single-locus phenotype annotations
Description: A molecular function phenotype in which occurrence of chromatin binding by a gene product (usually a protein) in a mutant is increased during a cellular response to hydroxyurea. The affected gene product may be encoded by the mutated gene, or by a different gene, and may normally bind DNA, protein, or both in chromatin.
Identifier: FYPO:0005292
Synonyms: increased chromatin binding during cellular response to HU
Parent terms: is a increased chromatin binding

Genes whose perturbation gives this phenotype (2):
- cds1 (replication checkpoint kinase cds1): cds1delta (deletion, Western blot assay) PMID:11313455
- rad3 (ATR checkpoint kinase Rad3): rad3delta (deletion, Western blot assay) PMID:11313455
